GO term: histone H2AK119 ubiquitin ligase activity
Species: Rattus norvegicus
Database: Gene Ontology annotations
Description: Catalysis of the transfer of a ubiquitin molecule to histone 2A at the lysine-119 residue.
Identifier: GO:0140862
Synonyms: histone H2A-K119 ubiquitin ligase activity; histone ubiquitin ligase activity (H2A-K119 specific)
Parent terms: is a histone H2A ubiquitin ligase activity
Aspect: molecular function
Evidence codes: IEA electronic annotation; ISO sequence orthology; ISS sequence or structural similarity

Genes annotated directly (4):
- Pcgf3 (polycomb group ring finger 3): enables, ISO
- Pcgf5 (polycomb group ring finger 5): enables, IEA; ISO
- Rnf2 (ring finger protein 2): enables, ISS; ISO
- Trim37 (tripartite motif-containing 37): enables, ISO
